spinal muscular atrophy with lower extremity predominant 2B
Xenopus laevis, Alliance of Genome Resources disease annotations

A spinal muscular atrophy with lower extremity predominance that is characterized by decreased fetal movements and are congenital contractures consistent with arthrogryposis multiplex congenita and that has material basis in heterozygous mutation in the BICD2 gene on chromosome 9q22.

Identifier: DOID:0070350
Synonyms: SMALED2B; spinal muscular atrophy, lower extremity-predominant, 2B, autosomal dominant; spinal muscular atrophy, lower extremity-predominant, 2B, prenatal onset, autosomal dominant; spinal muscular atrophy with lower extremity predominance 2B; spinal muscular atrophy with predominant lower extremity 2B
Parent terms: is a spinal muscular atrophy with lower extremity predominant
Evidence codes: IEA electronic annotation

Associated genes (3):
- bicd2.L (bicaudal D homolog 2 L homeolog): implicated via orthology, IEA based on BICD2 (Hsa)
- bicd2.S (bicaudal D homolog 2 S homeolog): implicated via orthology, IEA based on BICD2 (Hsa)
- bicd2l.L (BICD cargo adaptor 2 like L homeolog): implicated via orthology, IEA based on BICD2 (Hsa)
